Pathway: Sotalol Action Pathway
Species: Mus musculus
Database: SMPDB, Enrichment Map gene sets
Identifier: SMP0000660
Note: members projected from human orthologs

Genes (40):
Dlg1, Cacna2d2, Kcnj5, Kcne1, Atp1a1, Snta1, Abcc8, Slc8a1, Kcnj8, Chrm2, Kcnj4, Kcnq1, Kcnj3, Prkaca, Cacna1g, Adrb1, Prkar1a, Abcc9, Tpm2, Atp1b1, Cacna1h, Atp1a3, Kcnd3, Cacnb1, Atp1b3,
Kcnj2, Ryr2, Atp1a2, Cacna1c, Sntb2, Atp2a2, Sntb1, Kcnh2, Kcna5, Kcnk1, Atp1b2, Hcn4, Kcnj11, Kcne2, Scn5a
